Disease: dental radicular dysplasia
Species: Drosophila melanogaster
Database: Alliance of Genome Resources disease annotations
Description: A mouth disease characterized by taurodontism, unseparated roots, long roots, tooth agenesis, torus palatinus, and torus mandibularis that has material basis in heterozygous mutation in the KCTD1 gene on chromosome 18q11.
Identifier: DOID:0070724
Synonyms: DNRD
Parent terms: is a autosomal dominant disease; is a mouth disease
Evidence codes: IEA electronic annotation

Associated genes (1):
- twz (tiwaz): implicated via orthology, IEA based on KCTD1 (Hsa)
